Organism: Danio rerio
Source: Alliance of Genome Resources disease annotations
Evidence codes: IEA electronic annotation

Associated genes (1):
- gsr (glutathione-disulfide reductase): marker via orthology, IEA based on GSR (Hsa)

Disease: diabetic cataract
A cataract that is characterized by loss of lens transparency secondary to hyperglycemia related to diabetes mellitus.
Identifier: DOID:13328
Parent terms: is a cataract; is a Diabetes Complications
